cellular response to ceramide
Danio rerio, Gene Ontology annotations

Any process that results in a change in state or activity of a cell (in terms of movement, secretion, enzyme production, gene expression, etc.) as a result of a ceramide stimulus.

Identifier: GO:0106097
Parent terms: is a cellular response to lipid
Aspect: biological process
Evidence codes: IGI genetic interaction

Genes annotated directly (2):
- sphk2 (sphingosine kinase 2): acts upstream of or within, IGI with ZFIN:ZDB-GENO-180830-1 PMID:28956531
- cers2b (ceramide synthase 2b): acts upstream of or within, IGI with ZFIN:ZDB-GENO-180830-1 PMID:28956531
